GO term: platelet-derived growth factor receptor binding
Species: Rattus norvegicus
Database: Gene Ontology annotations
Description: Binding to a platelet-derived growth factor receptor.
Identifier: GO:0005161
Synonyms: PDGF receptor binding; PDGFR binding
Parent terms: is a growth factor receptor binding
Aspect: molecular function
Evidence codes: IBA biological aspect of ancestor; IDA direct assay; IEA electronic annotation; IPI physical interaction; ISO sequence orthology; ISS sequence or structural similarity

Genes annotated directly (10):
- Pik3r1 (phosphoinositide-3-kinase regulatory subunit 1): enables, IPI with Pdgfra, Pdgfrb PMID:18421086
- Pdgfb (platelet derived growth factor subunit B): enables, IBA; ISO
- Pdgfd (platelet derived growth factor D): enables, IBA
- Lyn (LYN proto-oncogene, Src family tyrosine kinase): enables, IPI with Pdgfra PMID:15504915
- Pdgfa (platelet derived growth factor subunit A): enables, ISS; IBA; ISO
- Rasa1 (RAS p21 protein activator 1): enables, IPI with Pdgfrb PMID:7489253; IDA PMID:9612285
- Ptprj (protein tyrosine phosphatase, receptor type, J): enables, IEA; ISO
- Ern1 (endoplasmic reticulum to nucleus signaling 1): enables, IEA; ISO
- Pdgfc (platelet derived growth factor C): enables, IBA; ISO
- Pten (phosphatase and tensin homolog): enables, IDA PMID:14718524

Genes annotated directly: enables, ISO (4):
- Pdgfra (platelet derived growth factor receptor alpha)
- Il1r1 (interleukin 1 receptor type 1)
- Vegfa (vascular endothelial growth factor A)
- Pdgfrb (platelet derived growth factor receptor beta)
